# pheromone production: increased (A-factor)

Organism: Saccharomyces cerevisiae S288C
Source: Saccharomyces Genome Database phenotype annotations

Genes whose perturbation gives this phenotype (1):
- STE2 (alpha-factor pheromone receptor STE2): conditional, classical genetics, elevated temperature (34°C), levels are 250% that of wild type cells PMID:6993497

Parent terms: is a pheromone production: increased
